GO term: L-glutamine biosynthetic process
Species: Escherichia coli K-12
Database: Gene Ontology annotations
Description: The chemical reactions and pathways resulting in the formation of L-glutamine.
Identifier: GO:1901704
Synonyms: L-glutamine anabolism; L-glutamine biosynthesis; L-glutamine formation; L-glutamine synthesis
Parent terms: is a L-glutamine metabolic process; is a glutamate family amino acid biosynthetic process
Aspect: biological process
Evidence codes: IBA biological aspect of ancestor; IEA electronic annotation

Genes annotated directly (2):
- glnA (glutamine synthetase): involved in, IEA; IBA
- puuA (glutamate-putrescine ligase): involved in, IEA; IBA
